abnormal eye physiology
Mus musculus, Mouse Genome Informatics, Mammalian Phenotype annotations of single-gene genotypes

any functional anomaly and/or activity of the spheroid organ and optic nerve that serves to detect light

Identifier: MP:0005253
Parent terms: is a vision/eye phenotype
Child terms with annotated genes: dry eyes (14); abnormal eye movement (5); eye inflammation (80); photosensitivity (9); abnormal vision (90); abnormal pupillary reflex (76); delayed dark adaptation (10); increased corneal light-scattering (2); abnormal intraocular pressure (19); abnormal eye electrophysiology (244); abnormal retina apoptosis (62); retina ischemia (3); eye hemorrhage (58); abnormal lens epithelium apoptosis (4); abnormal lens fiber apoptosis (2); abnormal electroretinogram waveform feature (105); abnormal response to retina ischemic injury (3); eye discharge (1); abnormal lacrimal apparatus physiology (22); abnormal tear film physiology (1); abnormal blood-retina barrier function (3); abnormal tear production (20); abnormal cornea physiology (8)
Further genes annotated only to more specific terms: 551

Genes whose perturbation gives this phenotype (78):
- Abca4 (ATP-binding cassette, sub-family A member 4): Abca4<tm1Ght>/Abca4<tm1Ght> PMID:10412977; Abca4<tm1Ght>/Abca4<tm1Ght> PMID:17032653; Abca4<tm1.1Rsmy>/Abca4<tm1.1Rsmy> PMID:29145636
- Abcb5 (ATP-binding cassette, sub-family B member 5): Abcb5<tm1.2Nyf>/Abcb5<tm1.2Nyf> PMID:25030174
- Alms1 (ALMS1, centrosome and basal body associated): Alms1<bbb>/Alms1<bbb>; Alms1<L2131X>/Alms1<L2131X> PMID:17206865
- Best1 (bestrophin 1): Best1<tm1Lmar>/Best1<tm1Lmar> PMID:16636205; Best1<tm1.1Amar>/Best1<tm1.1Amar> PMID:20053664; Best1<tm1.1Amar>/Best1<+> PMID:20053664
- Btd (biotinidase): Btd<tm1Bwol>/Btd<tm1Bwol> PMID:21051254
- Cabp4 (calcium binding protein 4): Cabp4<tm1Kpal>/Cabp4<tm1Kpal> PMID:15452577
- Cabp5 (calcium binding protein 5): Cabp5<tm1Fha>/Cabp5<tm1Fha> PMID:18586882
- Cacna1f (calcium channel, voltage-dependent, alpha 1F subunit): Cacna1f<tm1.1Sdie>/Cacna1f<+> PMID:24163243; Cacna1f<tm1.1Sdie>/Y PMID:24466230; Cacna1f<tm1.1Sdie>/Cacna1f<tm1.1Sdie> PMID:24466230; 2 more
- Cat3 (dominant cataract 3): Cat3<vl>/Cat3<+> PMID:7035547
- Clcn2 (chloride channel, voltage-sensitive 2): Clcn2<tm1Tjj>/Clcn2<tm1Tjj> PMID:11250895
- Clcn3 (chloride channel, voltage-sensitive 3): Clcn3<tm1Tjj>/Clcn3<tm1Tjj> PMID:11182090
- Cnga3 (cyclic nucleotide gated channel alpha 3): Cnga3<tm1Biel>/Cnga3<tm1Biel> PMID:10377453
- Cngb3 (cyclic nucleotide gated channel beta 3): Cngb3<tm1Dgen>/Cngb3<tm1Dgen> PMID:19767295
- Col4a5 (collagen, type IV, alpha 5): Col4a5<tm1Yseg>/Col4a5<+> PMID:23707242; Col4a5<tm1Yseg>/Y PMID:23707242
- Crygc (crystallin, gamma C): Crygc<M1Sbao>/Crygc<+> PMID:20686773
- Cstb (cystatin B): Cstb<tm1Rm>/Cstb<tm1Rm> PMID:9806543
- Cyp4v3 (cytochrome P450, family 4, subfamily v, polypeptide 3): Cyp4v3<em1Xsu>/Cyp4v3<em1Xsu> PMID:35230417
- Dram2 (DNA-damage regulated autophagy modulator 2): Dram2<em1Jean>/Dram2<em1Jean> PMID:37691820
- Egflam (EGF-like, fibronectin type III and laminin G domains): Egflam<tm1Tfir>/Egflam<tm1Tfir> PMID:18641643
- Far2 (fatty acyl CoA reductase 2): Far2<em1Akih>/Far2<em1Akih> PMID:35238077
- Fzd5 (frizzled class receptor 5): Fzd5<tm1Mmt>/Fzd5<tm1Mmt> PMID:18489003
- Gja8 (gap junction protein, alpha 8): Gja8<tm1Rtm>/Gja8<tm1Rtm> PMID:11696604
- Glra3 (glycine receptor, alpha 3 subunit): Glra3<tm1.1Umu>/Glra3<tm1.1Umu> PMID:17920294
- Glrx2 (glutaredoxin 2): Glrx2<tm1Ysh>/Glrx2<tm1Ysh> PMID:21983434
- Gnat1 (G protein subunit alpha transducin 1): Gnat1<tm1Clma>/Gnat1<tm1Clma> PMID:11095744
- Grm6 (glutamate receptor, metabotropic 6): Grm6<nob3>/Grm6<nob4> PMID:18687716; Grm6<nob4>/Grm6<nob4> PMID:18687716; Grm6<nob3>/Grm6<nob3> PMID:18687716; 2 more
- Gt(ROSA)26Sor (gene trap ROSA 26, Philippe Soriano): Gt(ROSA)26Sor<tm1.1(CAG-ATP1A3*D591V,-EGFP)Bcgen>/Gt(ROSA)26Sor<+> PMID:32440726
- Gucy1a1 (guanylate cyclase 1, soluble, alpha 1): Gucy1a1<tm1.1Brou>/Gucy1a1<tm1.1Brou> PMID:23527308
- Gucy2e (guanylate cyclase 2e): Gucy2e<tm1Gar>/Gucy2e<tm1Gar> PMID:17255100
- Hcar1 (hydrocarboxylic acid receptor 1): Hcar1<tm1Lex>/Hcar1<tm1Lex> PMID:31220454
- Hoxb2 (homeobox B2): Hoxb2<tm1Mrc>/Hoxb2<tm1Mrc> PMID:9012503
- Icam1 (intercellular adhesion molecule 1): Icam1<tm1Bay>/Icam1<tm1Bay> PMID:15231732
- Itgb2 (integrin beta 2): Itgb2<tm1Bay>/Itgb2<tm1Bay> PMID:15231732
- Kcnj10 (potassium inwardly-rectifying channel, subfamily J, member 10): Kcnj10<tm1Lst>/Kcnj10<+> PMID:10908613
- Lamb2 (laminin, beta 2): Lamb2<tm1Jrs>/Lamb2<tm1Jrs> PMID:17711601
- Lbr (lamin B receptor): Lbr<Gt(XE569)Byg>/Lbr<Gt(XE569)Byg> PMID:18621876
- Lca5 (Leber congenital amaurosis 5 (human)): Lca5<Gt(AG0283)Wtsi>/Lca5<Gt(AG0283)Wtsi> PMID:21606596
- Maged1 (MAGE family member D1): Maged1<tm1.1Urfm>/Maged1<tm1.1Urfm> PMID:20133718
- Map3k1 (mitogen-activated protein kinase kinase kinase 1): Map3k1<goya>/Map3k1<goya> PMID:26542706
- Mfsd2a (MFSD2 lysolipid transporter A, lysophospholipid): Mfsd2a<tm1Dls>/Mfsd2a<tm1Dls> PMID:27008858
- Mip (major intrinsic protein of lens fiber): Mip<Gt(OST1231)Lex>/Mip<Gt(OST1231)Lex> PMID:11773604; Mip<Gt(OST1231)Lex>/Mip<+> PMID:11773604
- Mitf (melanogenesis associated transcription factor): Mitf<Mi-b>/Mitf<Mi-b> PMID:8947051
- Muc5ac (mucin 5, subtypes A and C, tracheobronchial/gastric): Muc5ac<tm1.1Evns>/Muc5ac<tm1.1Evns> PMID:23272068
- Myh9 (myosin, heavy polypeptide 9, non-muscle): Myh9<tm1.1Mjk>/Myh9<+> PMID:21908426
- Ngfr (nerve growth factor receptor (TNFR superfamily, member 16)): Ngfr<tm1Jae>/Ngfr<tm1Jae> PMID:20133718
- Nos3 (nitric oxide synthase 3, endothelial cell): Nos3<tm1Plh>/Nos3<tm1Plh> PMID:11133872
- Nrl (neural retina leucine zipper gene): Nrl<tm1Asw>/Nrl<tm1Asw> PMID:21813673; Nrl<tm1.1(Thrb)Df>/Nrl<tm1.1(Thrb)Df> PMID:21813673; Nrl<tm1Asw>/Nrl<tm1Asw> PMID:21659555
- Nrtn (neurturin): Nrtn<tm1Jmi>/Nrtn<tm1Jmi> PMID:14507865
- Ntn4 (netrin 4): Ntn4<tm1Wjbr>/Ntn4<tm1Wjbr> PMID:22281059
- Nxnl1 (nucleoredoxin-like 1): Nxnl1<tm1.2Tlev>/Nxnl1<tm1.2Tlev> PMID:20139892
- Optn (optineurin): Optn<em1Hyua>/Optn<em1Hyua> PMID:35436991
- P3h2 (prolyl 3-hydroxylase 2): P3h2<tm1d(KOMP)Wtsi>/P3h2<tm1d(KOMP)Wtsi> PMID:25645914
- Pdc (phosducin): Pdc<tm1Vya>/Pdc<tm1Vya> PMID:14973130
- Pde6b (phosphodiesterase 6B, cGMP, rod receptor, beta polypeptide): Pde6b<rd1>/Pde6b<rd1> PMID:33539865
- Prss56 (serine protease 56): Prss56<glcr4>/Prss56<glcr4> PMID:21532570
- Rbp1 (retinol binding protein 1, cellular): Rbp1<tm1Ipc>/Rbp1<tm1Ipc> PMID:10487743
- Rcvrn (recoverin): Rcvrn<tm1Clma>/Rcvrn<tm1Clma> PMID:15882641
- rd22: rd22/rd22
- Rdh12 (retinol dehydrogenase 12): Rdh12<tm1Kpal>/Rdh12<tm1Kpal> PMID:17032653
- Rgr (retinal G protein coupled receptor): Rgr<tm1Hkf>/Rgr<tm1Hkf> PMID:11431696
- Rgs9 (regulator of G-protein signaling 9): Rgs9<tm1Citb>/Rgs9<tm1Citb> PMID:10676965
- Rgs9bp (regulator of G-protein signalling 9 binding protein): Rgs9bp<tm1Hels>/Rgs9bp<tm1Hels> PMID:14625292
- Rlbp1 (retinaldehyde binding protein 1): Rlbp1<tm1Jsa>/Rlbp1<tm1Jsa> PMID:11301032
- Rorb (RAR-related orphan receptor beta): Rorb<tm1Mba>/Rorb<tm1Mba> PMID:9670004
- Rp1 (retinitis pigmentosa 1 (human)): Rp1<tm1Jnz>/Rp1<tm1Jnz> PMID:11960024
- Rp2 (retinitis pigmentosa 2 homolog): Rp2<Gt(EUCJ0183f04)Hmgu>/Rp2<Gt(EUCJ0183f04)Hmgu> PMID:25422369
- Rpe65 (retinal pigment epithelium 65): Rpe65<450M>/Rpe65<450M> PMID:14550405; Rpe65<tm1Tmr>/Rpe65<tm1Tmr> PMID:10802658
- Rpgr (retinitis pigmentosa GTPase regulator): Rpgr<tm1Tili>/Rpgr<tm1Tili> PMID:10725384
- Rrh (retinal pigment epithelium derived rhodopsin homolog): Rrh<tm1Ght>/Rrh<tm1Ght> PMID:29109151
- Sema4a (sema domain, immunoglobulin domain (Ig), transmembrane domain (TM) and short cytoplasmic domain, (semaphorin) 4A): Sema4a<Gt(OST393408)Lex>/Sema4a<Gt(OST393408)Lex> PMID:15277503
- Sort1 (sortilin 1): Sort1<tm1Camo>/Sort1<tm1Camo> PMID:20133718
- Stk38 (serine/threonine kinase 38): Stk38<em1Flca>/Stk38<em1Flca> PMID:30135513; Stk38<em2Flca>/Stk38<em2Flca> PMID:30135513
- Stk38l (serine/threonine kinase 38 like): Stk38l<tm1b(KOMP)Wtsi>/Stk38l<tm1b(KOMP)Wtsi> PMID:30135513
- Trpc3 (transient receptor potential cation channel, subfamily C, member 3): Trpc3<tm1.1Akon>/Trpc3<tm1.1Akon> PMID:21261756
- Trpc6 (transient receptor potential cation channel, subfamily C, member 6): Trpc6<tm1Lbi>/Trpc6<tm1Lbi> PMID:21261756
- Trpc7 (transient receptor potential cation channel, subfamily C, member 7): Trpc7<tm1.1Lbi>/Trpc7<tm1.1Lbi> PMID:21261756
- Trpm1 (transient receptor potential cation channel, subfamily M, member 1): Trpm1<tm1Lex>/Trpm1<tm1Lex> PMID:19861548
- Tyr (tyrosinase): Tyr<c-2J>/Tyr<c-2J> PMID:3596986
